# trans-synaptic signaling by trans-synaptic complex, modulating synaptic transmission

Organism: Canis lupus familiaris
Source: Gene Ontology annotations
Aspect: biological process
Evidence codes: IEA electronic annotation

Cell-cell signaling between presynapse and postsynapse, mediated by transynaptic protein complexes, that modulates the synaptic transmission properties of the synapse.

Genes annotated directly: involved in, IEA (4):
CBLN1, CBLN2, EFNB3, GRID1

Identifier: GO:0099557
Parent terms: is a trans-synaptic signaling by trans-synaptic complex; is a trans-synaptic signaling, modulating synaptic transmission
